Organism: Mus musculus (genes given as human orthologs)
Source: Harmonizome dataset Allen Brain Atlas Adult Mouse Brain Tissue Gene Expression Profiles
Set type: tissue
Association: gene-tissue associations by differential expression of gene across tissues
Measurement: gene expression by in situ hybridization

High expression (917):
ECD, TXNDC15, ATP1B1, TPPP2, RFC2, WARS2, INSIG2, TMEM247, IGSF6, ZC3H14, PPWD1, DGLUCY, SLC30A4, GPR20, MEAF6, NDFIP2, PDGFA, GSDMA, KCTD10, PAX4, NEXN, PPP6C, PRSS38, YPEL3, FGR,
NPEPL1, DCBLD2, SGTB, OCRL, CCR10, POLL, TRPM8, CIT, MED10, LENG9, CLIC5, ZNF777, BRD7, ZNHIT2, GPR21, SPIRE1, RAP1GDS1, MTX1, BLZF1, RTN4, MUC20, VIPAS39, SAMD4B, GSTK1, PRSS16,
CRACR2A, TSGA13, GIPR, C11orf97, L3MBTL3, ZNF606, ROM1, DNTTIP2, GIMAP8, TIMM8B, TBCCD1, AMBRA1, CLDN17, BHLHE23, PPP1R3F, GTPBP3, STXBP5, GPBAR1, SCN1B, MALSU1, CHST4, ZAR1, MTA1, BAG5, LRRC66,
C1orf210, LNX1, PCLAF, MYOF, MATN3, SEPTIN7, RAD18, C12orf71, SAMD15, DPEP3, OTC, CMKLR1, TFDP2, VIPR1, RUFY4, LOC101928220, ABCD2, FYRD1, PRPF39, KRT82, IRF2BP1, MMADHC, KCNRG, OR7C1, BMAL2,
PADI3, EFR3A, MICAL1, PGAP3, PHYHIPL, NANOS2, SYT12, PDC, PPP4R2, SCN11A, PIK3R5, CRYGS, KCTD14, MRM3, NIBAN1, OTUD7B, LPCAT3, SUCLG2, COL7A1, MCUR1, TUSC2, INS, FOXN4, SLC25A44, GNB4,
PRSS22, DUS4L, RNF151, TLX2, B3GNT4, LOC101928761, GPR160, AFG1L, TMUB2, ZNF281, TAF11, CCHCR1, CCDC9B, FANCG, MERTK, BBIP1, ATP2B2, CCDC81, CTNNA2, C10orf62, AFAP1L1, GTSF1, PIH1D1, TAL2, CDPF1,
TFEB, PHF14, DENND4A, IER5L, ZNF169, PRKAG1, ILF2, SERPINI2, TAS2R14, NPTX1, EXTL1, DAB2IP, ATP6V1F, SETD4, KCNMB3, PRRT3, PAICS, SLC39A1, ROS1, JDP2, ZNF395, LRRN4CL, RDH16, KCNJ1, OFD1,
ZNF652, NUDT14, CHD9, OPRK1, KIAA0319, AGER, KCTD17, DUT, ARHGEF18, SLC10A7, E2F7, CHMP6, CAV2, VAX2, CPA5, PCIF1, CASP7, FMN2, CEP55, SH3GL2, BLM, ERCC1, ZNF830, HGFAC, ASH1L,
TMEM196, ARC, TMEM231, FBXO47, SORCS1, DDX10, KDM4D, SLC30A7, POLR2F, CHRND, GAB2, AK9, GATA6, FTH1, TSPYL5, RXFP1, PKD1L1, CCDC191, FNDC10, GPR143, MYOG, SLITRK5, TRPC4AP, AKIRIN1, XKR7,
POMGNT2, GAS2L3, KAT14, AOPEP, SPATA31F1, MYCT1, ZNF697, POLR3H, HS3ST2, CNEP1R1, WSB2, LSM14B, SLC9A4, ADAM32, PSMB5, ANKEF1, PKDREJ, EPB41L1, ZBTB10, JAML, WDR46, EME1, INHBC, SMG7, ANKRD26,
MYL4, HOXC11, OLA1, FAM124A, JCAD, ENTPD5, MTDH, COL20A1, LARP1, THAP11, RNF126, SMIM19, IHO1, HECW2, NPM2, PSMD7, MAP3K10, WDFY2, DDX54, ANKRA2, CCNG2, CLSPN, CRK, IL12RB2, MRPS33,
ASB10, TMEM160, SAMD7, TSLIG1, C10orf90, FGD2, PIK3AP1, GNG10, GZF1, DUSP29, DLGAP3, FBXO45, LYPD8, RITA1, WASHC5, ATP5MK, GMEB1, ABCC1, PRKAR2B, IKZF5, CDK5R2, CDC14B, FIMP1, P4HA1, TPD52,
SEL1L, PDZD11, PROKR1, CREB3L4, ZBTB37, CCKBR, CTCF, DSN1, RMND5B, CHST6, MAGEA11, CUZD1, REEP3, XKR5, LACC1, OAZ3, CASP3, PDCD10, CBY3, PPP1R9B, LRRIQ1, CYRIB, SRBD1, KLC3, PPP1CA,
ZNF366, SLC37A1, LAG3, CFP, DCT, PRX, PRICKLE3, GHDC, ITGB3, ELP6, FKBP2, TMEM256, NEK7, ADORA2B, RP9, SCEL, APH1A, ZNF710, NOPCHAP1, APOBEC2, SRL, PRADC1, P2RX1, MIXL1, TMEM217,
RTL1, TAS2R4, SLC12A9, CSNK1D, NTRK3, OPN4, USP1, HACE1, IFNK, STOM, CACNB4, KLHL41, LYSMD4, KLHL6, WRAP53, LCORL, WDR45B, DRC5, LYPLA2, MAPK8, NDST1, CD40, SORCS3, ACER1, ATP5MF-PTCD1,
PRKCI, TRIM71, SPSB3, LARS2, LDAF1, RCCD1, F7, DNAH14, PPT1, LRP3, ZNF280B, SLC35F3, CPB1, GAPDH, EFL1, UIMC1, LTO1, HOXA6, SRR, TPM3, RNF41, ADSS2, RNF138, POLR3A, IER3,
SNX5, RELL1, TVP23B, NETO2, GMPR2, TET3, ELL, MYL1, SCN8A, IFRD1, NPHP4, GTPBP2, GNPTAB, DCAF5, LARP4B, YTHDC1, FBXL18, PCDHA3, MINDY1, LPP, POPDC3, NPPC, RIGI, TSKU, CCNT1,
LRP1, PIN4, WNT11, DNAAF6, GAPDHS, TMOD4, SH3GL3, SMAP1, PIGK, UTS2R, GRPEL2, FAM76A, ATP6V1H, ZIC4, LUZP2, HAPSTR1, PIBF1, AKNAD1, FKBP8, TIMM17B, MINDY2, MYO3A, F2RL1, CDH26, GLIS1,
RALB, GRPR, DISC1, TMBIM4, CIMAP1D, FBXW5, SMTNL1, JAGN1, NEURL4, AMZ2, ELK3, B3GNT3, PTEN, PLOD2, JAG1, SUGCT, MYADML2, STAMBP, TBCD, MLF2, TWF2, TLE4, COL24A1, TIMM23, OR2B11,
FOXO3, SATB2, POLR1D, TRIM45, RNASE12, RSPO2, PPP3R1, APEX2, PKHD1, C6orf141, TPK1, MGST2, DTX4, ZP1, ACSS3, FOXRED2, IL17RA, CEP95, KCNS2, IER5, CFAP57, KLF9, STARD3, KCNK2, C6orf15,
PDPK1, FER1L5, CYP8B1, TFDP1, ZBTB35, SPP2, RAPGEF4, OR1I1, RNF130, KCNT2, GPRC5A, OR5A1, GARRE1, ARHGEF25, POLA2, PGLYRP3, LPCAT4, RHBDL2, CORO1B, KDM7A, GPR3, HNRNPH2, ASCC1, HOXD13, NEURL1B,
RUNX1, BRI3, RPL21, SERTAD2, PPP1R15B, KRT80, MSTN, CCNE1, PTPRU, RTN4RL2, MPST, RSPO4, FNTB, SAPCD2, LNX2, SLC12A1, HRAS, ZNF469, B3GNT2, SLC24A2, GPR35, CCDC73, RBPJL, ZBED3, ZNF236,
METTL1, CEBPD, CFLAR, SI, MTUS2, C19orf81, PLEKHM3, TREM1, NECAB3, SNRPN, CYB561A3, CYB5A, VPS8, ALDH1B1, CHEK2, CNPY4, ZNF319, TRAPPC1, TRHDE, SPG11, ZDHHC2, ABCA6, DPP8, PLAUR, CLCA2,
LASP1, ACTR1B, PSMB10, MAPK11, MOB1A, GABRG2, RUNX2, COMMD4, CABP5, A1CF, MIB1, MIEF1, SLC10A2, ATP6V1D, RNF103, SFRP4, HIPK3, DUSP22, SOX30, NSMCE4A, NTNG2, CNNM4, VPS72, PSRC1, URB1,
MGAM, CD47, FBXL21P, RNASE6, POLR2E, NYX, USP10, AGA, UCP1, MYO9B, BRPF3, C1QTNF9B, PHF24, TMEM121B, MACROD2, MAPK7, DNASE2B, BACC1, UMODL1, POMK, MPV17, GPATCH1, SLC12A6, DOLPP1, PHYH,
UBE2Q1, CPPED1, GALNT14, CCDC33, FKTN, MRPS24, RABIF, AZIN1, LGI1, PGAP1, MORC2, PDIA5, PSPH, TEX30, NXPH2, TP53INP1, KCNMB4, FDFT1, ST14, ZKSCAN8, BIRC7, PLCG1, C5orf52, NDEL1, CRY1,
USP46, IRX6, TNNT3, FBXO42, TBX3, SCYL3, STAC2, CLK2, TFEC, OMD, SPIB, USP13, EXOC7, SNX30, CNIH4, LRRC38, TYROBP, DMRT1, ZBTB17, GATB, TMEM14A, ZNF91, PTK2, UGT2B10, YJU2,
ATF6, ARHGAP25, UEVLD, CDC34, BNIP1, NCBP3, IL13, SLC27A3, TEX28, IFIT2, TNPO2, LRRC8E, UFL1, PIP5K1C, PCP4, ALG6, POP1, EIF2AK1, PRKCB, UBE2D3, TRMT61A, GABRR1, ACAP1, KLHL42, SLC9A2,
TEDC2, BROX, CDHR3, DMC1, AP3S1, TMC2, HIRA, TRIM37, ATP6V0D1, SEMA4B, NCEH1, METTL13, SZRD1, BAZ1A, CHIT1, MTARC2, BRSK1, SFMBT1, FOXD2, CCDC166, HGF, KRT15, TOGARAM2, CD19, THBS4,
NYAP2, SLC5A1, ADAM10, MCTS1, KLHL27, LYZL1, ANKZF1, USP7, INSYN1, GAPVD1, PARP3, PTGER2, GJB4, CCL5, API5, SOX18, APH1B, OR13C8, AP4E1, PRR15L, CLEC12B, ZNF76, GHRL, RSF1, LRRC57,
SSH1, BRINP1, RGS7BP, OLR1, ACTBL2, PIWIL1, SSBP3, FBXO9, PHACTR1, FBXL3, TNR, BCDIN3D, CYREN, KIF20A, PTGS1, MBTD1, CADM2, ZNF3, POLRMT, SLC5A6, TCTN3, PEX2, EMC4, MANEA, SPC24,
ADGRF3, TMEM132D, TAF6, ZFR2, WDR20, ERBIN, EFHD2, DYNLT5, INTS7, DDA1, BOP1, IPO7, IL27, RAC1, C2orf69, SSR3, SIKE1, ANKRD27, ZDHHC9, ANKRD33B, MICAL2, PURB, IGF2BP2, GRIP2, TEPSIN,
NUDCD3, SACK1F, COX17, CDKL5, TXNL4B, ADCY2, OSBPL10, HORMAD2, MCM7, HSD17B14, RASD2, AQR, MMP19, FSTL3, CDC14A, KLF5, RETREG2, CCDC54, MYO3B, AKAP6, CSRNP2, APBA2, PPFIA3, EHHADH, METTL4,
PLA2G4F, ERAP1, CACNA1B, HR, TTLL11, ARL8B, KHDRBS3, LGALS4, THOC1, UGT2A2, B3GALT2, APCS, CCDC169, SRSF7, TMEM50A, PPME1, RALY, TRAPPC6B, RUFY1, LACTB, MAF1, SPOUT1, SH3RF2, RPAP3, ZSCAN10,
RAB1A, FLNC, TRIP11, NDUFS4, CRY2, APBB1IP, WDR75, NPAS2, GNB1, MAPKAPK3, ATP4A, DUSP13B, BPIFB4, HNRNPLL, RNF181, ACAP2, MYO18A, OPN1SW, THY1, DIRAS2, ETFA, CCL21, TOX4, ALKBH1, GART,
UTP14A, GRINA, CAMK1G, NAT2, IFT22, STAG2, CHTF8, ANXA7, COBLL1, AGK, GFRA2, STIM2, KIAA0232, GLP2R, NDUFC2, CSN3, PDE4A, ADORA1, OSTM1, GSC2, PICK1, NR1I3, KSR1, GTF3C4, BZW1,
CIB3, XPO4, BCL2L11, PBX1, CSNK1E, CDIPT, FSD2, DPCD, FERRY3, TBL1X, PHF8, FCRL5, SSX2IP, FHL5, LRRC56, PABPC5, EPHB6

Low expression (667):
NT5C3A, PPP4C, SYAP1, TRIM31, NAA80, TTPA, CKAP2L, WDR31, THUMPD1, TMEM106C, CDHR2, REPS1, TMEM80, RASIP1, MFSD6L, CMA1, SCAMP4, SMPD2, ALDH1A2, AHCY, MFNG, XAB2, RNF216, WDFY1, HCN4,
STAT3, FKBP11, IL13RA1, HDC, CAPRIN2, ITGB3BP, CMPK2, LCT, TRIM68, PALM2AKAP2, NUDT4, NUP58, VWA5A, SASS6, PGF, LOXL4, C6orf120, DHRS7C, MRPL32, IMPG2, UCK1, CTSS, TMEM184B, SLC12A3, MTNAP1,
GFRAL, WBP1, SPARC, FKBP9, CHPT1, CD200, RTL8C, CMTM8, RIT2, ZPR1, ELOVL3, GPN3, STON1, IL2RA, SBK3, CSK, RPS7, AMPD3, TSPAN8, SURF4, SKIDA1, BRF2, SLC9A8, FRS2, SCARB1,
CENPN, BCS1L, SPATA20, FCHSD1, ABHD11, TMCO1, GPC6, GULP1, THEM5, SMU1, MAP3K20, IQCF1, AQP7, LZTFL1, TOR4A, ITIH5, BICC1, WBP4, ANGPTL4, ZNF687, DOK7, FSIP2, UTF1, C1GALT1, IVD,
ARRDC1, GUF1, MARCHF8, SLC5A9, CELA1, SLC16A4, MAPK3, RSPH3, TSR2, SLC35E1, PAPPA2, TRIM25, HADH, ZNF778, TNIP3, GZMK, EIF4A3, FBXW10, C19orf38, CCNDBP1, LPCAT2, DMWD, CHAD, CLPB, KIAA1217,
ZFHX4, TAF15, MEX3D, FAM89B, EVA1A, STX16, LGALS3, BRIX1, CHP2, MTSS1, C20orf141, C2orf42, ENOX2, CYP51A1, HDAC6, PRKAR1A, SPMAP2L, ESCO2, MASP2, SRP19, ARHGEF26, YOD1, PDGFB, ERAS, SLC28A2,
AMY2B, POU4F1, MARF1, TARS1, MOGAT2, STC1, RHEBL1, CTRL, PALB2, NKIRAS2, PPP2R5D, RARRES2, CFAP126, FGD1, SLC15A3, SFR1, TXNIP, RHOC, CRYBA2, HAP1, CALHM4, HAUS1, TCF7L1, PTTG1IP, FBXO28,
GLI2, LILRB4, MUM1, MYH13, DNMT3B, G3BP1, GJA1, BICRA, AQP4, HDGF, SLC22A13, UBE2V1, COL13A1, GTPBP10, EFEMP2, KIRREL2, MPEG1, AXIN1, TRIM9, SLC13A3, PGLYRP1, LBX1, MMP3, RPS15A, ASCL1,
GLDN, GJA5, SMC5, KCNE4, INTS8, TMEM234, FARS2, TRIP4, FGD4, CDC20, KCNQ1, RBBP5, ITGB5, ANKRD23, ATP1B2, MYCBPAP, SCRN2, CYB561D2, SLC38A4, TRAF4, NUDCD2, CLDN12, SLC26A6, MCPH1, PCBD1,
SPMAP1, TOM1, SLC35A3, CACYBP, ZIC5, PARP10, ART4, INKA1, MC3R, SMIM3, RFX2, UNC13C, LHX5, AMTN, JARID2, PCK1, MAGED2, PEX3, TRIM56, GLI1, ZBTB49, CD74, PRKAG3, JUNB, GPC4,
ANKAR, RAB13, PRRX2, TAS1R3, DYNLT1, CRISPLD2, NEU2, CD320, SLC22A8, TBX2, TMEM8B, DUSP2, ANKMY2, CDH22, MFSD2A, TCL1A, S100A3, JUN, ATP1A2, SCFD1, ATG2B, GABRP, PLP2, RPS26, NDUFAF1,
IL17RC, SCP2, TMX1, COPG2, KCTD4, CRAMP1, OSTC, DECR1, ZNF182, PLA2G4A, ABHD12B, SMG9, TADA2B, BEND3, MT-ND3, IL4, FLT1, PDLIM4, PLXNB2, EP400, LYG1, PLAAT3, GRHL2, SMOC1, PIGL,
SERPINF1, TRIM32, TSLIG3A, KIAA1328, VPS53, EPO, TMEM106A, ABCA12, KLF2, PAH, FCER1G, KRCC1, JAM2, ASB6, RBP1, RARA, PUF60, WDR5B, ARPC2, NECTIN1, SLC23A2, RPS17, TINAGL1, TSN, SULT6B1,
PAX2, TNPO3, LANCL1, STAT1, PDIK1L, CLCN7, PNMA8B, KIAA0040, SEC22A, CHMP4C, SLC39A6, DDX17, LRRN2, OR51E1, GNRHR, ETV6, TIFAB, ZNF658, DSP, MAVS, RGL3, CAMK2D, DPPA4, YARS1, ADH7,
CDC73, PYGB, S1PR2, DPH2, FZD1, BAIAP2L1, ARFGEF3, RPN1, CCDC13, TCHHL1, SLC37A2, LEFTY1, RASA1, EYA2, CSNK2A1, PNRC2, NDN, DNM3, SLC29A4, LRP2BP, PRSS41, SNAPC4, KLHL34, ALDH9A1, PRMT2,
DERA, CACNA1C, KATNB1, BLTP2, BCL6, EXO5, KCNN3, CTF1, HDHD2, TCAF2, GJB6, PKD1L2, HELB, EDDM3B, CLU, SLCO3A1, LY6G6C, PIEZO2, FEM1B, RAX, CDKN1A, MRAP2, NR2C2AP, KPNA4, RAD9A,
HOXC9, PHF2, PPP2R1A, PIK3CA, FTCD, H2BC4, SMAD6, AGFG2, MRPS15, ODAD4, TST, CPSF1, ATPSCKMT, ERICH6B, KNDC1, HTR2C, AHCYL2, GNAI2, TMEM218, INTS4, SLC12A8, IDH2, KYAT1, FGD6, MSL1,
UPF1, ERMAP, TMUB1, SLC7A6, CHIA, DPP6, CNOT9, GABRG1, CDH3, VIL1, MED28, BCL2L1, ZSWIM9, FHL1, HMGA1, PIERCE2, ZSWIM5, SCAMP1, CD164, CSNK1G2, PIP5K1B, LONP2, HARS2, PTPRCAP, ATRAID,
PTGFR, PELO, NUDT11, BCAN, MAPKBP1, PHACTR3, PACSIN2, PGK2, F2, INCENP, FBXL13, SLC44A4, SLC25A12, RFX3, NDST4, TXNRD3, DPYSL5, S100A6, MAP3K8, MZT2A, COL1A1, SLC11A2, MCC, FZD8, IRS2,
NHERF1, TUBG2, REEP4, DPEP1, STYXL1, PCDHB16, FZD5, TMEM176B, BTNL2, WIPI2, UNC119, VAT1L, PBRM1, ZNF775, GPR37, SNX32, ALDH1L1, LCP2, CCN5, SLC9A1, KCNE3, SPAG1, ATIC, TMEM14C, PRXL2B,
RPS24, ZFYVE19, PRDM14, SREBF1, VPS35L, BLCAP, PIGN, SMARCAL1, GSTA3, LINGO4, TMED4, ARHGAP36, EPHX1, CD8B, C2, HNRNPD, DKK1, PLIN4, MAPT, TMTC4, EIF3F, MACROH2A2, TBC1D8B, TAP1, TROAP,
ANKRD33, NKAIN1, RMP64, HEMGN, ARMH4, CITED1, SERP1, BAIAP3, KCNE2, NDRG2, STK32B, DNAI4, ATP5MC1, SEC14L4, FFAR4, STK36, ITGA3, MS4A7, PPM1J, SYNGR4, ST7, RAPGEF3, KDM6B, MTIF3, DNAH1,
UCK2, MPG, ZCCHC12, KLK10, ADGRE5, S100A16, PLEKHG6, PSENEN, ADD1, MED8, MDGA1, DHRS11, CHTF18, MAP7D3, PLA2G2E, STIP1, SYPL2, C3orf52, REG1A, PAX9, PCSK4, RPL3L, MORN2, SUV39H2, KIF2C,
FOXD1, P4HB, ERLIN1, AGPAT2, DEUP1, VIM, APOA2, GPR45, XPO6, CAB39, TPST1, USP9X, RPL14, ILF3, ASF1A, DLX5, FABP12, SPIC, IDI1, ARSA, ATP1A4, WASF1, MRPS5, PRKN, LRAT,
CMTM4, CYP2J2, ADAMTS14, RAB38, IMPDH1, LETMD1, CACUL1, LSM3, RIPK2, HTT, CMKLR2, ANKIB1, SLC22A12, RRM2B, CPXCR1, STAB1, CELSR3, LHFPL3, PHKA1, LPIN1, GRM6, ZDHHC22, DLK1, LCA5L, FIGN,
CCDC146, CD200R1, TOMM40L, MICALL2, ALPK3, SBNO2, PDGFRB, ANAPC11, GPR108, MRPL20, C1QL2, ZNG1A, NAA30, LOC102723903, TMX3, ARMCX6, SEMA4G, CXCL3, BANF1, ZHX2, HYAL1, NECAP1, ARID5B, EFEMP1, SEC11C,
SOX15, ASB1, SRPRA, TCHP, HAPLN2, TPCN2, RERE, RC3H1, SHKBP1, ARR3, PARP4, HDAC11, AJUBA, MRPL54, RBM17, DCTN1, GLUD1

Set: Supplemental somatosensory area
